systemic
Homo sapiens, Harmonizome dataset GeneRIF Biological Term Annotations

Set type: biological term
Association: gene-biological term associations from literature-supported statements describing functions of genes
Measurement: association by literature curation

Genes (908):
HSP90B1, FCN3, GATA3, CHIC2, HLA-G, NGF, TRPA1, DNAJB1, MT1A, PPARD, CSF1, BAK1, STAT4, TTR, HLA-DRB1, MBP, MTR, RRP9, CIITA, RTN4, B3GAT1, THY1, AXL, PDGFRA, YWHAB,
TNFRSF1B, TLR8, PDCD1, EXOSC10, FCGR2A, MIR29B1, PEPD, CXCL13, COL15A1, DCN, PLTP, ARID3A, CR2, HDAC2, ABCC3, TLR4, FLI1, APLN, TLR5, CD24, CTSG, CD163, ENPP1, WDFY4, COMP,
IL15, CAV1, WRN, CYP3A4, DEFA1A3, TYRO3, APOA5, IL5RA, S100A12, CEACAM1, SLC22A5, HLA-DRB5, CYP1A2, ADAMTS13, NAT2, SDC1, HLA-DQB1, AR, CXCL12, SYK, ICOSLG, IRF3, SEMA3A, FBN1, PXK,
PRF1, C1QB, IDO1, CX3CL1, TRIM21, ADA2, LYN, FOXE3, HHIP, TNFRSF1A, ESR2, TSLP, PLA2G7, ADA, OAS1, COL2A1, SUV39H2, SELE, CD44, CLEC4C, FCGR1A, MICA, C7, TNNI3, FOSL2,
BPI, ERCC2, IL17B, AKT1, XCL1, IL6, IRAK1, CCR4, CLEC7A, SELL, NRG1, KCNJ11, CASP8, ERBB2, NBN, IKZF2, ROCK1, MST1R, ITLN1, DTNBP1, TCF7L2, ACP1, C5AR2, POLR3A, PROC,
MUC5B, PTGS2, FCGR2B, IL23A, RECK, BLK, RARRES2, AMH, JAK1, S1PR1, FST, CALCA, MCM7, KIT, IL37, IL13, ALK, APCS, CDR1, OASL, UBASH3A, TNFRSF4, SIGLEC1, KIR2DS4, RPLP0,
CD59, RLN1, F5, DKK1, NFKBIA, AQP4, RETN, S100A4, LEP, NCF2, IGHG1, ANXA1, PRTN3, LBP, IFNA2, ZPBP2, CXCR3, VEGFB, GPX1, CBLB, SOD1, TNFRSF12A, B2M, MAPK1, CASR,
C4B, HIF1A, PIAS4, FCRL3, LY9, CD226, STAB2, RASGRP3, ADRA2C, HLA-DQA2, SFTPD, AGTR2, TNFSF11, IL7R, RNF31, NOTCH1, ABCC6, MTMR3, CX3CR1, F11, AHR, NOD2, CXCL11, IL20, PDGFA,
IGF1R, IL6R, PDGFRB, HP, TAP1, TIMP2, CFHR4, AMHR2, AGTR1, MUC1, RCN1, MERTK, IL1R2, HNRNPA2B1, MAP3K8, ADIPQTL4, IFIH1, C1QA, CD2, HRES1, IL17A, TNFSF13B, PIK3CD, ADD2, IL6ST,
EGFR, CSK, STAT2, SPAG9, ANGPT1, HLA-B, TNFRSF13B, AGTRAP, ANTXR2, F2, IGF1, CYP21A2, RPLP2, UTS2, MIF, FOXP3, CA9, SAA1, RUVBL2, STAT1, TNFRSF18, CD200, LIPE, NOS1, AHSG,
NLRP3, KIR3DL1, CD109, NR3C1, KIR2DS2, EIF4E, ATP7B, ACE, MIR150, MMP10, TP53, ITGB3, TSGA10, LILRA2, CCL2, AMPD3, SREBF1, KIR2DS5, POU2F2, IL2, PAPPA, TNFAIP3, IGFBP5, PRKCD, VCAM1,
CD247, CYP1A1, HLA-DPB2, LEPR, HMOX2, CD4, PLAUR, EGR2, TNFRSF8, RUNX1, IL2RA, CASP9, HSPA4, CENPB, HDAC7, SERPINB5, C5, FCAR, MBL2, TNFRSF11B, GSN, MMP3, ALDH2, CD27, TFPI,
IFNA1, ARG1, PRKAR2B, CCR2, TNFRSF9, IL21R, TNXB, CEBPB, CYBA, F13A1, MIR31, SRSF1, SOST, APOA1, ITPR3, ITGA6, TIMP4, SLC22A4, CTSV, BGLAP, SSB, BTNL2, ANGPT2, LGALS1, FGL2,
CTNNB1, MMP14, UGT2B7, IL16, INHA, IL1A, CGB3, IFNAR1, RHOB, OAZ1, ETS1, CCL3L1, CD83, MIR125B2, THBD, TRAF1, CENPA, MS4A1, MIR122, GAS6, PON1, DEFB1, MYP11, FGFR1, FCN1,
TGFB2, S100B, ENG, SLC11A1, SOCS1, HLA-DPB1, CD244, CCR5, IL7, XRCC4, HMGB1, SMAD2, TRAF6, TYK2, CFHR1, PTK2B, CDK4, CD8A, KL, BTLA, IRAK4, COL1A2, SAA2, CDA, HRH4,
MMP9, TF, IL13RA2, ELF1, SLC31A1, SFTPB, KIR2DS1, ACKR3, KIR3DS1, DPP4, CD80, ABL1, FLG, CXCL10, IRF8, SLC5A5, MAPT, HSPB1, FSTL1, RNLS, IGF2BP3, TNFSF12, IKZF3, CXCL16, ABCG2,
ROCK2, MIR155, IL21, HDAC9, LYZ, IKBKG, GHSR, CFH, MIR205, HSP90AB1, VKORC1, AGT, PPARGC1A, AFF1, SELP, VDR, CST3, CTLA4, CXCL8, SIGIRR, BSG, HTRA1, RXFP1, MTOR, FCER1A,
ESR1, PRDX2, MTHFR, NPY, PGF, CD19, HGF, TNFSF10, IFNB1, REN, SPP1, HTR2A, ITGAX, FGA, MT2A, MDM2, CD72, LGALS3, ADIPOQ, TYMP, BDKRB2, MEFV, KCNA3, CCN2, JUN,
GPI, IFNGR1, IL1RN, IFNGR2, ZNF423, DNASE1, IKBKE, TNF, GHRL, EDNRA, TPSAB1, PCNA, ADAR, C1QC, MSRA, SMAD3, LY96, MIR30A, IL22, CXCL9, SIRT1, MIR30B, CCL7, UGT1A1, RFC1,
FGF2, TLR7, E2F1, CD38, CAMP, DNASE1L3, ATG16L1, CYP4V2, NAMPT, PROS1, CALM1, CCND1, SP1, FAM167A, ASXL1, FCGR3A, TLR3, PRKN, JAK2, SOD3, CLU, SOD2, PTPN22, NOS3, LCN2,
GNLY, MMP7, FGFR4, RELB, MIR146A, IL23R, PAX6, BCL2L14, LUM, LILRB1, CYP2E1, CDK6, IFIT3, MMP12, OAS2, TK1, PIK3C2B, APOE, NRAS, CASP3, TLR2, CD70, CYP3A5, MFGE8, BANK1,
MIR145, IRAK3, XRCC5, INHBA, MECP2, FABP3, TRB, CSF3, CYP21A1P, OSMR, SHH, IGFBP3, VEGFA, MYD88, CCL11, PROCR, CYP2D6, TAP2, SLAMF6, SNRNP35, STAT3, MIR29B2, OLR1, TBX21, S100A8,
LEPQTL1, MIR196A2, PRDM1, IKZF1, DOK5, ANXA2, FABP2, PGLYRP2, MICB, IFNL1, CXCL5, HAX1, NT5E, GDF15, DDR2, LPA, MAP4K3, MYO9B, TNFSF4, IRF7, ENTPD1, GIMAP5, ACVR1B, PI3, S100A9,
IL27, ANGPTL2, KDR, FGG, GABRA1, OGG1, KLRK1, MSTN, MPO, PARP1, BMP1, TIMP1, TMEM39A, STAT6, PTEN, DOCK8, CORIN, PHLDB1, PHRF1, MDGA2, IL18BP, PTK2, CD86, IFN1@, TRAF3IP2,
KIAA0319L, EPO, ENPP2, PTPRC, TNFSF13, RUVBL1, MX1, TGFB1, CCL3, IDE, ABCC2, FGB, PTPN3, CYP3A43, EFNA2, TLR9, CD209, PLG, TRG, SCNN1A, SHBG, IL12RB2, SERPINE1, TAS2R38, POLR3D,
HAVCR1, MBD2, CD28, FGF23, NRP1, NLRP12, ACSL5, TRPV1, IL4, NOS2, DNMT1, UBE2L3, CCL4L2, LACC1, CD55, YBX1, MIR142, MMP2, MIR192, F7, PTX3, PDHX, GSTM1, A2M, FBXL5,
ORM1, MAPK14, ADM2, IRGM, FGF7, FLT1, MET, MIR181A2, GUCY2C, SERPINB2, SLAMF7, IGH, DEFB4A, TIMP3, ADRB2, PTGS1, RASGRP1, CDH5, FABP4, ALB, IFNK, CD200R1, CRISP3, PPARG, C2,
OPRM1, MIR101-1, SERPINA4, CYP19A1, CCL21, ITGB2, CXCR6, SPI1, KIR2DL2, MAN2A1, SLC26A4, APP, NR1H4, PPP2CA, MUC2, AMPD1, IFNG, BCL2, GH1, CD8B, NR4A2, MIR224, CD40LG, HAMP, NAT1,
SH2D1A, CYP2A6, CD40, BDNF, CCL23, F3, ZFP36, XRCC1, AIF1, BCHE, MIR29A, TGM2, KDM3A, NFKB1, APOL1, IL10, ACTA2, LAT, IL17F, HLA-DMA, GSTT1, ELANE, CYP2C19, CXCR5, RPLP1,
ANXA5, APOH, MIR106B, CD46, ETS2, CD14, CAMK4, GADD45A, EDN1, PIK3C3, TNIP1, MAVS, FABP5, COMT, MASP2, FLT3LG, ADORA2A, HSPA8, GRN, P2RY12, NR5A1, SLEH1, PHEX, MAP3K7, MUC16,
IL12B, APLNR, RO60, FAS, LAIR1, KRAS, MFAP4, IL33R, IL9, HTR1A, CD177, CD274, ITGAL, LTA, CD36, LPL, IL10RB, CR1, PLA2G2A, FADD, CDKN1A, C5AR1, IL12RB1, CHI3L1, TNFRSF13C,
ABCC1, HAVCR2, RBP4, IL10RA, COL1A1, SFRP1, CXCR2, NDN, TIRAP, HLA-DQA1, MIR144, TICAM1, PF4, CAT, IL33, SLEB3, HLA-A, SLC6A4, NAA25, ATG5, CSF2, MUM1, TREM1, TPM1, KLRC1,
S100A7, KISS1, DRD2, AGER, IRS2, CHIT1, GSR, CFB, MIR125B1, VWF, CD58, CFHR3, GZMB, TREX1, VIP, TNFSF14, ICAM1, HSPD1, ALPL, LMNA, BMP2, UNC13D, CALR, JAZF1, FIP1L1,
IGHG2, FASLG, SNRNP70, HRAS, CCR6, HSPA1A, IL1B, MMP1, NLRP1, IL18, NIN, CD22, CDKN2A, PDGFB, LAMC1, CDH11, P2RX7, BCL6, CREM, NCR2, NFKBIL1, ITGAM, ARMS2, FCGR3B, PRL,
KDM6B, CCL5, TOP1, CCL18, PDCD1LG2, CHRM3, BIRC5, DDX6, P2RX1, RIPK2, ADAM10, TGFBR1, C4A, NUCB2, LTK, KCNA5, RLN2, TRPM6, CCR7, CXCR4, SLC30A1, OTX2, CDH1, CYP24A1, HMOX1,
PSORS1C1, SEPTIN2, IL1R1, TMPRSS6, TET2, NPPB, TNFRSF6B, SLAMF1, PIGF, SIRPG, CASP1, IRF5, BLTP3A, C3, MAPK3, ICOS, RFX1, ADM, ATP7A, CRP, DACH1, TNFRSF14, ITGB1, SLC15A4, PRKCB,
BIK, TGFBR2, MIR17, ZAP70, ELAVL1, SMN2, FCN2, PLSCR1
